Organism: Homo sapiens
Source: DISEASES (Jensen lab), knowledge channel; confidence from 1 to 5

Genes annotated directly (3):
- MYH6 (myosin heavy chain 6): confidence 5, MedlinePlus
- HCN4 (hyperpolarization activated cyclic nucleotide gated potassium channel 4): confidence 5, MedlinePlus
- SCN5A (sodium voltage-gated channel alpha subunit 5): confidence 5, MedlinePlus

Term: ICD10:I495
